Organism: Homo sapiens
Source: Harmonizome dataset COSMIC Cell Line Gene Mutation Profiles
Set type: cell line
Association: gene-cell line associations by mutation of gene in cell line
Measurement: gene mutation by data aggregation

Genes (272):
ZMYM3, SPTAN1, DNAH1, FEZF2, DCC, DIXDC1, CARD6, CD180, KNL1, CDK5RAP1, PPP1R12A, D2HGDH, SF3B2, HNRNPUL1, NPR3, IGSF1, CRACD, NUP42, DGCR2, WASL, SP2, SYTL2, TLX2, DIDO1, KLHDC4,
CTSB, RBP3, PARP4, DNAH3, CD53, ATG16L2, CELSR1, CHRNA2, ARL6IP5, NBPF10, USP43, ZFYVE28, CASR, PPARGC1B, OR10T2, MPEG1, HAS2, PLAAT5, CENPF, DND1, STXBP1, RHOT2, GABRG1, SLC4A3, PI4K2A,
PPIP5K1, ADAP2, STK33, GALNT4, LCP1, VSIG4, TGM3, PTGFR, IL1R2, ZNF850, TUBGCP5, GALNT8, CXCL1, MCAM, DNASE2B, KLHDC8A, NUP214, SPEF2, FAR2, ITIH5, MYT1L, OR5T2, DPP3, MACF1, MUC4,
DCHS1, CLCNKB, GPRIN3, NDUFS1, BPI, MAGEB10, ATN1, POLR2C, KIF15, PPP1R16B, MARK1, EEF1A1, PIK3C3, AGAP7P, TMEM270, MORN1, HYDIN, NBEAL2, FAM135A, TARDBP, ACACA, CACNA1C, AUP1, MAP3K19, RB1CC1,
IFNL3, ERBB4, FAT3, ITIH6, COL4A2-AS2, AP1AR, SH3BP2, DTL, RYR3, SYNE1, AVPR2, TUBA3E, CCDC180, CSTA, CD3D, PADI4, RMND1, NUDT7, GCLM, IGHMBP2, REG3G, OR51F1, ARNT2, SLC4A2, STEAP1,
PPP1R3B, CIP2A, EXOSC2, FBN3, BTBD9, CLASP1, KRAS, RPGR, AGGF1, LRP5, BRPF3, SYT6, RBM12, SNCAIP, WDFY4, MYH7, DBT, ACAN, KRT80, VPS25, RAI1, ATP13A4, DPYSL2, KRTAP4-6, OR8K3,
CEACAM1, SCRT1, RANBP2, TRIM67, SLC4A1, FLNA, MS4A14, CNTNAP2, CPED1, SUZ12, CDCA2, SMG7, CTSF, OTOG, IFT25, CLEC9A, OBSCN, CXCL6, KIF27, SYT15, MUC6, HCAR2, L3MBTL4, ANAPC7, SRSF6,
AGAP6, SCYL3, TTC27, CAT, SFMBT1, SLC22A13, NPHP3, CEP20, SPANXN4, ADGRG7, EHD1, CAMTA1, EPN2, STK11, DYTN, IGDCC4, SCAMP4, MST1R, SMARCA4, USH1C, ATP6V0D2, NTRK3, STAB1, IFNAR1, ITPKB,
KIAA1671, CRIPAK, PRICKLE1, ANKRD11, WIPF1, SLC6A17, UNC13C, CYP2C19, FRMPD4, GRM4, BAZ2B, GRAMD1A, PSD2, LRRK2, KCNK2, ZNF219, NKD2, PPP1R16A, PLSCR2, CCDC61, NKX2-1, NBEAL1, OR2M7, SLC25A36, NSD2,
LDB2, C5AR1, AKR1B15, GLIPR1, NIBAN2, DLGAP2, CCDC6, TET2, DEPDC7, NAPB, CEP192, SYT5, SRPK1, DMBT1, SCN7A, SHANK2, MCTP1, TGM1, LMO7, HOXA10, REP15, TTN, LRP8, GZMH, HEATR1,
ARFGEF1, NUCKS1, ZIM3, PRPF40B, CD1D, PRKRIP1, TOP3A, SART1, SIRT3, CNOT12, DNAH9, OR5W2, ARHGAP10, CCDC146, RNF214, MUC16, SYT13, ADAMTS6, LHX5, KRT6A, DUSP12, ZNF831

Gene set: EMC-BAC-2
cell line derived from -666 (Catalogue of Somatic Mutations In Cancer)
